T Cell Skin Mouse
Mus musculus, Enrichr library CellMarker 2024

Set type: marker genes of a cell type
Resource: http://bio-bigdata.hrbmu.edu.cn/CellMarker/

Genes (35):
- Cd247 (CD247 antigen)
- Cd28 (CD28 antigen)
- Cd3d (CD3 antigen, delta polypeptide)
- Cd3e (CD3 antigen, epsilon polypeptide)
- Cd3g (CD3 antigen, gamma polypeptide)
- Cd6 (CD6 antigen)
- Cd7 (CD7 antigen)
- Cd8a (CD8 subunit alpha)
- Cd96 (CD96 antigen)
- Cst7 (cystatin F (leukocystatin))
- Fyn (Fyn proto-oncogene, Src family tyrosine kinase)
- Gzmk (granzyme K)
- Il2rb (interleukin 2 receptor, beta chain)
- Itk (IL2 inducible T cell kinase)
- Klrk1 (killer cell lectin-like receptor subfamily K, member 1)
- Lck (lck proto-oncogene, Src family tyrosine kinase)
- Mmab (methylmalonic aciduria (cobalamin deficiency) cblB type homolog (human))
- Nkg7 (natural killer cell group 7 sequence)
- Orc3 (origin recognition complex, subunit 3)
- Prdm1 (PR domain containing 1, with ZNF domain)
- Prf1 (perforin 1 (pore forming protein))
- Sh2d1a (SH2 domain containing 1A)
- Sh2d2a (SH2 domain containing 2A)
- Sirpa (signal-regulatory protein alpha)
- Skap1 (src family associated phosphoprotein 1)
- Sla2 (Src-like-adaptor 2)
- Spock2 (sparc/osteonectin, cwcv and kazal-like domains proteoglycan 2)
- Stat4 (signal transducer and activator of transcription 4)
- Tc2n (tandem C2 domains, nuclear)
- Tcf7 (transcription factor 7, T cell specific)
- Thy1 (thymus cell antigen 1, theta)
- Tigit (T cell immunoreceptor with Ig and ITIM domains)
- Tox (thymocyte selection-associated high mobility group box)
- Vcan (versican)
- Zap70 (zeta-chain (TCR) associated protein kinase)
